# MRPS9

Organism: Saccharomyces cerevisiae
Source: YeastEnrichr library GO Biological Process 2018
Set type: genes annotated to a Gene Ontology biological process

Genes (40):
AIM23, IFM1, KGD4, MRP10, MRP13, MRP17, MRP35, MRPL33, MRPL35, MRPL36, MRPL37, MRPL38, MRPL39, MRPL40, MRPL44, MRPL49, MRPL50, MRPL51, MRPS12, MRPS16, MRPS17, MRPS18, MRPS28, MRPS35, MRS1,
MRX14, MSE1, MSK1, MSS116, MTF2, MTG1, NAM2, NAM9, PET112, RSF1, RSM10, RSM18, RSM19, SWS2, YML6
